regulation of protein export from nucleus (GO:0046825)
Drosophila melanogaster, FlyEnrichr library GO Biological Process GeneRIF

Set type: genes linked to the term through PubMed papers that mention both

Genes (18):
- CycA (Cyclin A)
- Eb1 (Eb1)
- emb (embargoed)
- hpo (hippo)
- Iswi (Imitation SWI)
- Kank (kank)
- msk (moleskin)
- nopo (no poles)
- Nup98-96 (Nucleoporin 98-96kD)
- PolH (DNA polymerase eta)
- pros (prospero)
- Rcc1 (Regulator of chromosome condensation 1)
- schlank (schlank)
- Su(fu) (Suppressor of fused)
- tim (timeless)
- Tis11 (Tis11 zinc finger protein)
- tor (torso)
- yki (yorkie)
